GO term: branched-chain amino acid metabolic process
Species: Candida tropicalis MYA-3404
Database: Gene Ontology annotations
Description: The chemical reactions and pathways involving amino acids containing a branched carbon skeleton, comprising isoleucine, leucine and valine.
Identifier: GO:0009081
Synonyms: branched chain family amino acid metabolism
Parent terms: is a amino acid metabolic process; is a carboxylic acid metabolic process
Child terms with annotated genes: L-leucine metabolic process (4); branched-chain amino acid biosynthetic process (10)
Aspect: biological process
Evidence codes: IEA electronic annotation

Genes annotated directly (2):
- BAT21 (branched-chain-amino-acid transaminase): acts upstream of or within, IEA
- BAT22 (Bat22p): acts upstream of or within, IEA

Further genes annotated to more specific terms (10):
- HOM2 (aspartate-semialdehyde dehydrogenase)
- ILV1 (threonine ammonia-lyase)
- ILV2 (acetolactate synthase catalytic subunit)
- ILV3 (dihydroxy-acid dehydratase)
- ILV5 (ketol-acid reductoisomerase)
- ILV6 (acetolactate synthase regulatory subunit)
- LEU1 (3-isopropylmalate dehydratase)
- LEU2 (3-isopropylmalate dehydrogenase)
- LEU4 (2-isopropylmalate synthase)
- LEU42 (Leu42p)
